Disease: age related macular degeneration 9
Species: Homo sapiens
Database: Alliance of Genome Resources disease annotations
Description: An age related macular degeneration conferred by variation in the C3 gene on chromosome 19p13.
Identifier: DOID:0110021
Synonyms: ARMD9
Parent terms: is a age related macular degeneration
Evidence codes: IAGP association of genotype and phenotype

Associated genes (1):
- C3 (complement C3): implicated, IAGP
